Organism: Homo sapiens
Source: DSigDB
Evidence: approved drug, ChEMBL activity

Targets (5):
- NR1H3 (nuclear receptor subfamily 1 group H member 3)
- KAT2A (lysine acetyltransferase 2A): Potency 6309.6 nM
- BLM (BLM RecQ like helicase): Potency 68049.6 nM
- RXRA (retinoid X receptor alpha)
- USP1 (ubiquitin specific peptidase 1): Potency 22387.2 nM

Compound: Bexarotene
